Organism: Schizosaccharomyces pombe
Source: PomBase single-locus phenotype annotations

Genes whose perturbation gives this phenotype (4):
- hsp90 (Hsp90 chaperone): hsp90-G84C (amino_acid_mutation, Not assayed or wild type, Co-immunoprecipitation experiment) PMID:31748520
- spt20 (SAGA complex subunit Spt20): spt20-255 (partial_amino_acid_deletion, Not assayed or wild type, Co-immunoprecipitation experiment) PMID:31748520; spt20delta (deletion, Co-immunoprecipitation experiment) PMID:31748520; spt20-HITd (partial_amino_acid_deletion, Not assayed or wild type, Co-immunoprecipitation experiment) PMID:31748520; 3 more
- tra1 (SAGA complex, phosphatidylinositol pseudokinase subunit Tra1): tra1delta (deletion, Co-immunoprecipitation experiment) PMID:31748520; tra1-Sptra2 (fusion_or_chimera, Not assayed or wild type, Co-immunoprecipitation experiment) PMID:31748520
- tti2 (protein Tti2): tti2+ (wild_type, Knockdown, Co-immunoprecipitation experiment) PMID:31748520

Phenotype: decreased protein level in SAGA complex
A cell phenotype observed in the vegetative growth phase of the life cycle in which the amount of a protein measured in the SAGA complex is lower than normal.
Identifier: FYPO:0008120
Parent terms: is a abnormal protein complex composition
